# embryonic organ development

Organism: Danio rerio
Source: ZFIN single-gene phenotypes, by affected structure or process
Aspect: biological process
Further genes annotated only to more specific terms: 673

Development, taking place during the embryonic phase, of a tissue or tissues that work together to perform a specific function or functions. Development pertains to the process whose specific outcome is the progression of a structure over time, from its formation to the mature structure. Organs are commonly observed as visibly distinct structures, but may also exist as loosely associated clusters of cells that work together to perform a specific function or functions.

Genes whose perturbation gives this phenotype (2):
- tmprss4a (transmembrane serine protease 4a): (disrupted) WT + MO1-tmprss4a ZDB-PUB-110613-35; (disrupted) WT + MO2-tmprss4a ZDB-PUB-110613-35
- med14 (mediator complex subunit 14): (decreased rate) med14<s231/s231> ZDB-PUB-150317-4

Identifier: GO:0048568
Synonyms: embryonic organogenesis
Parent terms: is a animal organ development; part of embryo development
Child terms with annotated genes: notochord development (62); embryonic camera-type eye development (44); embryonic heart tube development (387); embryonic hemopoiesis (69); embryonic organ morphogenesis (563); embryonic digestive tract development (5); hypochord development (1); embryonic liver development (4)
